Organism: Xenopus tropicalis
Source: Alliance of Genome Resources disease annotations
Evidence codes: IEA electronic annotation

Associated genes (2):
- dysfl (dysferlin like): implicated via orthology, IEA based on DYSF (Hsa), Dysf (Mmu)
- vdr (vitamin D receptor): marker via orthology, IEA based on VDR (Hsa)

Disease: autosomal recessive limb-girdle muscular dystrophy type 2B
An autosomal recessive limb-girdle muscular dystrophy that has material basis in homozygous or compound heterozygous mutation in the gene encoding the skeletal muscle protein dysferlin (DYSF) on chromosome 2p13.
Identifier: DOID:0110276
Synonyms: LGMD2B; LGMD3; limb-girdle muscular dystrophy due to dysferlin deficiency; LIMB-GIRDLE MUSCULAR DYSTROPHY, TYPE 2B; Muscular dystrophy, limb-girdle, type 3
Parent terms: is a autosomal recessive limb-girdle muscular dystrophy
